Organism: Homo sapiens
Source: miEAA, NPInter mature

microRNAs (5):
hsa-miR-19b-1-5p, hsa-miR-301a-3p, hsa-miR-301b-3p, hsa-miR-371a-3p, hsa-miR-455-3p

microRNA set: NONHSAG039680
